Set: Gliosis
Species: Homo sapiens
Database: Harmonizome dataset CTD Gene-Disease Associations
Description: The presence of gliosis in the central nervous system. (Human Phenotype Ontology, HP_0002171)
Link: http://ctdbase.org/detail.go?type=disease&acc=MESH:D005911
Set type: disease
Association: gene-disease associations by manual literature curation
Measurement: association by literature curation

Genes (140):
- ITGA1 (integrin subunit alpha 1)
- ITGB4 (integrin subunit beta 4)
- ITGB3 (integrin subunit beta 3)
- ITGB1 (integrin subunit beta 1)
- BDNF (brain derived neurotrophic factor)
- MAPK3 (mitogen-activated protein kinase 3)
- MAPK1 (mitogen-activated protein kinase 1)
- TNFRSF21 (TNF receptor superfamily member 21)
- FGF2 (fibroblast growth factor 2)
- ITGA2 (integrin subunit alpha 2)
- TNR (tenascin R)
- KCNK3 (potassium two pore domain channel subfamily K member 3)
- GRM8 (glutamate metabotropic receptor 8)
- GFAP (glial fibrillary acidic protein)
- ITGA4 (integrin subunit alpha 4)
- ITGA5 (integrin subunit alpha 5)
- UCHL1 (ubiquitin C-terminal hydrolase L1)
- ACO2 (aconitase 2)
- CASP3 (caspase 3)
- FOS (Fos proto-oncogene, AP-1 transcription factor subunit)
- BCL2 (BCL2 apoptosis regulator)
- IFNG (interferon gamma)
- TNF (tumor necrosis factor)
- NOS1 (nitric oxide synthase 1)
- GRIN2B (glutamate ionotropic receptor NMDA type subunit 2B)
- CTNNB1 (catenin beta 1)
- NFAT5 (nuclear factor of activated T cells 5)
- BNIP3 (BCL2 interacting protein 3)
- GRIN1 (glutamate ionotropic receptor NMDA type subunit 1)
- IL1B (interleukin 1 beta)
- HSPA5 (heat shock protein family A (Hsp70) member 5)
- HMOX1 (heme oxygenase 1)
- TH (tyrosine hydroxylase)
- NOS2 (nitric oxide synthase 2)
- BAX (BCL2 associated X, apoptosis regulator)
- EGR1 (early growth response 1)
- IL6 (interleukin 6)
- DRD2 (dopamine receptor D2)
- MAPT (microtubule associated protein tau)
- CCL2 (C-C motif chemokine ligand 2)
- GAP43 (growth associated protein 43)
- DDIT3 (DNA damage inducible transcript 3)
- PRKCD (protein kinase C delta)
- GAD1 (glutamate decarboxylase 1)
- ACHE (acetylcholinesterase (Yt blood group))
- GSK3B (glycogen synthase kinase 3 beta)
- NAMPT (nicotinamide phosphoribosyltransferase)
- GABRG2 (gamma-aminobutyric acid type A receptor subunit gamma2)
- MTOR (mechanistic target of rapamycin kinase)
- TP53 (tumor protein p53)
- GRIN2A (glutamate ionotropic receptor NMDA type subunit 2A)
- VEGFA (vascular endothelial growth factor A)
- SOD2 (superoxide dismutase 2)
- BMP4 (bone morphogenetic protein 4)
- CYP11A1 (cytochrome P450 family 11 subfamily A member 1)
- CAT (catalase)
- PRKN (parkin RBR E3 ubiquitin protein ligase)
- GRIA2 (glutamate ionotropic receptor AMPA type subunit 2)
- PRKCE (protein kinase C epsilon)
- CASP9 (caspase 9)
- NFE2L2 (NFE2 like bZIP transcription factor 2)
- SEMA4D (semaphorin 4D)
- SLC6A3 (solute carrier family 6 member 3)
- RGS4 (regulator of G protein signaling 4)
- SNCA (synuclein alpha)
- PRKCZ (protein kinase C zeta)
- SLC18A2 (solute carrier family 18 member A2)
- PPP1R1B (protein phosphatase 1 regulatory inhibitor subunit 1B)
- GDNF (glial cell derived neurotrophic factor)
- ACO1 (aconitase 1)
- SIRT2 (sirtuin 2)
- MCM4 (minichromosome maintenance complex component 4)
- JUN (Jun proto-oncogene, AP-1 transcription factor subunit)
- LEP (leptin)
- PLCE1 (phospholipase C epsilon 1)
- NOG (noggin)
- HEPH (hephaestin)
- ARNT2 (aryl hydrocarbon receptor nuclear translocator 2)
- ADORA2A (adenosine A2a receptor)
- SOD1 (superoxide dismutase 1)
- IL10 (interleukin 10)
- HSPA8 (heat shock protein family A (Hsp70) member 8)
- AKT1 (AKT serine/threonine kinase 1)
- MBP (myelin basic protein)
- PCDH7 (protocadherin 7)
- CDKN1A (cyclin dependent kinase inhibitor 1A)
- CYCS (cytochrome c, somatic)
- PRDX2 (peroxiredoxin 2)
- PRNP (prion protein (Kanno blood group))
- S100A9 (S100 calcium binding protein A9)
- SERPINE1 (serpin family E member 1)
- GAD2 (glutamate decarboxylase 2)
- UNC13C (unc-13 homolog C)
- CXCL11 (C-X-C motif chemokine ligand 11)
- DUSP1 (dual specificity phosphatase 1)
- CEBPD (CCAAT enhancer binding protein delta)
- TPCN1 (two pore segment channel 1)
- RGS2 (regulator of G protein signaling 2)
- GABRA1 (gamma-aminobutyric acid type A receptor subunit alpha1)
- PTGS2 (prostaglandin-endoperoxide synthase 2)
- PPARG (peroxisome proliferator activated receptor gamma)
- SCAND1 (SCAN domain containing 1)
- CXCL10 (C-X-C motif chemokine ligand 10)
- SFTPB (surfactant protein B)
- IGF1 (insulin like growth factor 1)
- TEK (TEK receptor tyrosine kinase)
- PRL (prolactin)
- RRM2 (ribonucleotide reductase regulatory subunit M2)
- ITGAM (integrin subunit alpha M)
- ARHGDIA (Rho GDP dissociation inhibitor alpha)
- CCNB2 (cyclin B2)
- NFIB (nuclear factor I B)
- CDK2 (cyclin dependent kinase 2)
- SLC6A2 (solute carrier family 6 member 2)
- CCND1 (cyclin D1)
- ENO1 (enolase 1)
- MAPK8 (mitogen-activated protein kinase 8)
- CREB1 (cAMP responsive element binding protein 1)
- RNF145 (ring finger protein 145)
- GRIA1 (glutamate ionotropic receptor AMPA type subunit 1)
- CXCL2 (C-X-C motif chemokine ligand 2)
- ATP8A1 (ATPase phospholipid transporting 8A1)
- CD68 (CD68 molecule)
- ALDOC (aldolase, fructose-bisphosphate C)
- CD86 (CD86 molecule)
- ALPP (alkaline phosphatase, placental)
- LZTFL1 (leucine zipper transcription factor like 1)
- PTK2B (protein tyrosine kinase 2 beta)
- F2 (coagulation factor II, thrombin)
- AP3B2 (adaptor related protein complex 3 subunit beta 2)
- GSTP1 (glutathione S-transferase pi 1)
- GADD45A (growth arrest and DNA damage inducible alpha)
- NR4A1 (nuclear receptor subfamily 4 group A member 1)
- PDYN (prodynorphin)
- PDK1 (pyruvate dehydrogenase kinase 1)
- MT2A (metallothionein 2A)
- ICAM1 (intercellular adhesion molecule 1)
- ENO2 (enolase 2)
- ELF1 (E74 like ETS transcription factor 1)
- ABCB1 (ATP binding cassette subfamily B member 1)
